Compound: BIRIPERONE
Species: Homo sapiens
Database: Probes & Drugs

Targets (4):
- DRD1 (dopamine receptor D1): biochemical pActivity 6.37
- DRD2 (dopamine receptor D2): biochemical pActivity 7.88
- DRD3 (dopamine receptor D3): cellular pActivity 7.96
- HTR2A (5-hydroxytryptamine receptor 2A): biochemical pActivity 7.62
